Organism: Mus musculus
Source: Gene Ontology annotations
Aspect: biological process
Evidence codes: IDA direct assay; IEA electronic annotation; IMP mutant phenotype; ISO sequence orthology; ISS sequence or structural similarity

Genes annotated directly (3):
- Apln (apelin): acts upstream of or within, ISO | involved in, IDA PMID:11359874; ISS; ISO; IEA
- Apela: involved in, IEA; ISS; ISO
- Aplnr: involved in, IDA PMID:22810587; IMP PMID:23603510; IEA; ISO

GO term: apelin receptor signaling pathway
A G protein-coupled receptor signaling pathway initiated by apelin binding to its receptor on the surface of a target cell, and ending with the regulation of a downstream cellular process.
Identifier: GO:0060183
Synonyms: apelin receptor signalling pathway
Parent terms: is a G protein-coupled receptor signaling pathway
